Organism: Mus musculus
Source: Enrichr library Allen Brain Atlas
Set type: genes expressed above or below the brain average in a brain structure
Resource: http://www.brain-map.org/

Up-regulated or higher (301):
Mindy4, Slco4a1, Aldh3a1, Ccdc81, Mex3a, Ascc1, Ppp1r3f, Tmod4, Ssr4, Dnajc21, Fbf1, Efl1, PIH1D3, Vps8, Sh3gl3, Rdh12, Gmnn, Kcnh5, Xirp2, Tapbp, Abtb1, Ager, Arl5c, Zfp637, Adgrf3,
Snrnp35, Myrip, Afap1l1, Ptrh2, Pias4, Gmip, Bag4, Stub1, Htr2a, Hoxc6, G2e3, C19ORF67, Synpo2l, Dab2ip, Cd180, Ypel3, Slitrk5, Zfyve27, Ercc4, Dhx57, Ehbp1, Got1l1, Acsl4, C17ORF49, Fat1,
Tlx2, Dynlt4, Hook2, Slc10a7, Nr1i3, Usp10, Pik3r5, Mms19, Myl4, Rundc3b, Itga2b, Aga, Rnf38, Med1, E2f7, Astl, Dct, Mep1a, Srp68, Rom1, Apom, Omg, Wdr33, Ctnna2, Aipl1,
Ttc7, Xrcc6, Trem2, Abcc9, C10ORF62, Adgrl2, Zbtb24, Hoxa3, Rabif, Myo10, Fbxo42, Drc4, Msh4, Myct1, Mrpl37, Snx18, Serpinb13, Irgc, Mob1a, Pds5b, B4galt6, Rnaseh1, Pde4b, Ttll1, Disc1,
Rassf2, Lamc1, Map3k10, Gimap8, Ikbkb, Yju2, Timm8b, Adora2b, Mrm3, Rufy4, Mgat2, Aco1, Pex5, Cyb561d1, Paox, Rars2, Dnttip2, Cep55, Utp25, KIAA0101, Tmem39b, Selplg, Ppfia3, Cry2, Skap1,
Eloc, Rpusd1, Alkbh8, Gtf2f2, Cd300ld, Paics, Grb7, MORC2, Anks3, Ppp6c, Fat3, Adh5, C4ORF33, Casp3, Yy1, Mxd4, Grpr, Aldh1b1, Nudt14, Garin5a, Slc5a1, Hnrnpf, Lrwd1, Ankrd61, Terf1,
Angpt2, Eid3, P2rx1, Scn11a, Ndst2, St14, Clec5a, Hgf, Ankrd16, ZNF395, Dact2, Alg6, Adamts9, Wdr74, Meaf6, Polr2k, Tcea3, Zc3h6, Bmp4, Tyw2, Tmpo, Sack1h, Pakap, Zmynd15, Pick1,
C4ORF26, Srr, Thop1, Cdc14a, Cant1, Clspn, Ccl5, Aknad1, Vps72, F11r, Plscr3, Mef2b, Cpa5, Fgr, Mrps21, Pitx3, Slc30a4, Hoxb2, Wdr12, Tbrg1, Or10p1, Abcb11, Pdgfd, Acbd6, S100a9,
Cnr2, Hnf1a, Katnal1, Pcdha6, Gngt1, Tspan17, Wrap53, Hoxc11, Cnot1, Eif2b4, Gsdma, Rab9, Samd4b, Lins1, Clec1a, Pdgfa, Gcc2, Tarm1, Lcn10, Nfyb, Leng9, Tslp, Lrrc57, Slpi, Anapc13,
Fgl1, Cox19, Sox18, Gcc1, Tmem120b, Zbtb34, Lyzl1, Glis1, Plk4, Larp1, Ppm1g, Nectin3, Ess2, Mip, Lamb3, Hint2, C12ORF71, Crybb1, Mrpl58, Cfap68, Pcnx2, Zfp410, Slc68a1, Dut, C5ORF52,
Ppm1k, Macrod2, Zmat5, Rnf138, Rassf1, Ankrd26, Cldn9, Rbm15b, C19ORF60, Emd, Tex10, LOC102723545, Lgals12, Fancg, Mixl1, Vkorc1l1, Cnot4, ZNF623, Vezf1, Ubl5, Cwc22, Mbd2, Dkk2, Foxd2, Cyb5b,
Commd10, Kctd11, Gpr19, Fgd2, Haus8, Commd4, Pcif1, Naa16, Osgin1, Dolpp1, Rtl1, Psen2, Rnf151, Efhd2, Mgat5b, Hddc3, Zfp697, Rnf146, Nfatc4, Insig2, Ep300, Pigk, Bnip3, St6gal2, Pkdrej,
Pars2

Down-regulated or lower (300):
Sh3tc2, Anxa4, Vwce, Iqcf1, Pign, Eras, Nipa2, Ttc38, Csrp1, Sema5b, Pappa2, Ca2, APOBEC3B, Usp54, Or1j1, Nacc1, Gpat3, Pdlim2, Mfsd2a, Tyr, Tmem184b, Ptgfr, Pgf, Pigt, P3h2, Mc3r,
Rps11, Cacybp, Vangl1, Me2, Ninj1, Kcnd3, Ly6g6d, Banf1, Palb2, Taf9b, Lmo1, Pla2r1, Gpr156, Clpb, Or1m1, STRA13, Spesp1, Atp13a4, Clic6, Mettl21a, Cfd, C17ORF89, Rps24, Pla2g12a, Cnst,
Cox16, Usp9x, Phf20, Nme8, Masp2, Mgmt, Zcrb1, Upk3b, Tbc1d16, Gnb3, Tnfsf13b, Rps15a, Hddc2, Il1r2, Map3k8, Acyp1, Il17rb, Aadat, Tmx1, Naga, Ift70b, KIAA0040, Stard9, Or6s1, Rnf170,
Agbl1, Gjb6, Il31ra, LOC100505767, C5ORF46, Agtrap, Grk2, Cdc42ep5, Hmga1, Tmprss11f, Sntb1, Vwde, Slc16a3, Acrv1, Krtdap, Slc37a2, Fam76b, Scn7a, Slc45a3, Vps50, Pik3r3, Atad5, Gdpd4, Itgb3bp, Lhx5,
Itgb1, Tmprss6, Mul1, Fscn3, Pah, Tymp, Zcchc17, Tagln2, Orai1, Slc7a13, Eppin, Lamp2, Qrsl1, Dclk2, Fam184a, Zswim5, Gstp1, Amy2b, Zdhhc12, Ints4, Abhd4, Parp10, Cmtm8, Gatm, Rarres2,
Tdrd1, Cldn10, Zan, C2, Chpt1, Fan1, C2ORF57, Lipf, Ptges3l, Ppie, Prr18, Itgax, Kirrel2, Smc5, Sirt1, Dpt, Rab9b, Stk36, Ms4a7, Rbm27, Tektl1, Hspb8, Mro, Serpind1, Tas2r142-ps5,
Rab11a, Dpysl5, Hadhb, Arhgap12, Trmu, Depdc1a, Apeh, Nars2, Jun, Lct, Ahcyl2, C1ql2, Zfp800, Utf1, Adamts6, Sp1, Slc17a6, C11ORF74, Mcm9, Dlec1, Tmx3, Magel2, Sema4d, Pappa, Rasgrp3,
Prkag3, Tmem190, Hyal1, Slc25a15, Cyb5rl, Pde6b, Tmem80, Nts, Brf2, Trim56, Lztfl1, Trim68, ZNF726, Rdh14, Tspan2, Rpl3l, Gabrg1, Pcsk4, Boll, Sult2b1, Mtrr, Pmp22, Higd1a, Slc13a3, Srebf1,
Arpc2, Pkd2l1, Bcs1l, Idh1, Lilrb4a, Or51s1, Rai14, Rab20, Or10v1, Txnip, Cwc15, Gmps, Ltbp1, S100a16, Acss2, Wdr31, Sdhaf3, Ckap2l, Amtn, Zfp30, Mfsd6l, Fermt3, Ttyh2, Wnt2b, Dera,
Alpk3, Mmp7, Sord, Mkrn2, Marchf8, Tlr7, Mtm1, Lrba, Tespa1, Grm6, Pheta2, Ctrc, Kdm4c, Dpy19l4, Tpcn2, Actn2, Sectm1b, LOC102723903, Ube2u, Vav1, Rwdd4a, Rpe65, Gp2, Txnrd1, Fcer1a,
Treml2, Surf6, TAS2R60, Rubcnl, Adad2, Fxyd4, Dlk1, C1ORF50, Krt81, Trim31, Akr1b10, MAGEA11, Pbld1, Gsn, Arl2bp, Dpysl3, C18ORF8, B3gnt5, Gch1, Lpar6, Vcl, Lgals2, C1ORF52, Tob2, Lrrc20,
Nt5c3, Mcm8, Yod1, Aqp7, Dpep2, Parva, Lrrc14b, Zfp90, Fchsd2, Sdr9c7, Tafa4, Frat1, Slc38a4, Evi2a, Fgf16, Caprin2, Hemgn, Lgals3bp, Acp2, Cenpn, C17ORF99, Crygs, Irgm1, Arrdc1

Set: Gustatory areas, layer 2/3
